microRNA set: chr14 100109419 100109753
Species: Homo sapiens
Database: miEAA, miRBase Cluster precursor

microRNAs (2):
hsa-mir-342, hsa-mir-151b
